KLF7 (KLF transcription factor 7)
Homo sapiens, ChEA3 tissue library, osteoblast

Content: genes co-expressed with the factor in samples of this tissue

Co-expressed genes (300):
GALNT4 LMAN1 USP7 CHSY1 ZNF217 ITGA5 AAK1 ARF6 STT3A SLC35E1 CKAP4 RCOR1 ADCY7 EMC1 FAM171A1 FAM114A1 JRKL TLE3 SMAP2 CLSTN1 BPNT2 EPRS1 CRYBG3 NLN SLC30A9
ULBP3 STYX CNOT4 TULP3 TXNDC15 UGGT1 UFL1 SH3RF1 UBE3A RAB6A TRIP11 IBTK NAV1 DOK5 GTF2A1 LOXL2 ENTPD5 TCP11L1 TNPO3 SMAP1 MYADM SGTB PTER LRRFIP1 RSPRY1
RNF111 RAB10 PDIA3 TNS1 PRRC1 PIGA PICALM ZNF697 NIN FEM1C FN1 GZF1 KDM7A ADGRL2 TMED7 BIRC2 MTMR7 CCDC6 SEC24A ARFGAP3 USO1 CTC-359D24.3 EXOC5 LNPK DUSP18
PIGCP1 ATP7A RBAK P4HA1 STX2 PRKCA RRBP1 TMED2 P4HB ZC2HC1A PLOD1 ROBO1 TMEM263 SAMD15 GRB10 FAM193A ZNF596 GPAM BTBD7 RHBDD1 LOX EDEM1 PBRM1 DERL1 GOLIM4
ERC1 RBBP6 POLR3B ABI1 ERLIN2 MIOS FNDC3B ZDHHC20 OSBP MBD2 MAGI3 MAPK6 GOLGA5 CDYL2 URI1 KMT2E CDH2 CEP120 EHD2 CARS1 CCDC110 ZNF41 RCN3 GLTP CHD1L
PPP1R12A WDR44 KAT6A SPTY2D1 C1QL3 TGFBI CASK SLC38A5 BAG5 KLHDC10 DLC1 MAGED1 LEMD3 ARHGAP35 GPR180 VKORC1L1 CAMSAP1 SMG7 SUCO DOCK7 NDNF ZMYM4 HOOK3 ZDHHC9 MINDY2
MED14 UGGT2 FAM120B MOB3A ARCN1 HSPA13 ZNF644 GYS1 GARS1 DET1 TMEM131 SBNO1 LMLN HOMER1 CUX1 RLF CMIP ERRFI1 NDEL1 DPY19L1 LNX1 MYO1B ANKRD27 MAPK1IP1L SLC2A13
GUF1 XXBAC-B562F10.11 CHML SLC10A7 SH3BP4 LSM12P1 DDX6 TTC3 APAF1 EVL ACVR1 GSE1 RGPD6 NPIPB11 PEG10 SLC39A6 GNG12 PDK1 HDLBP BARX1 PRR14L SLC35B4 SPTLC2 KDM4C RNF216P1
COL5A1 P4HA2 CUL4A EHBP1 USP47 ZNF275 FBXW8 EML1 ZNF518A BZW1P2 PPP2R5E TXNDC5 CBLL1 SSR1 CCSAP P3H1 ZCCHC14 IL13RA1 ALDH18A1 RAB2B ZNF281 MTMR9 MYO9A IQGAP1 ATOSB
TYW1 KLF12 SLC16A1 POFUT4 BIVM-ERCC5 SLC8A1 SEC61A1 CAMK2D TENT4B PEDS1 RBFOX2 PCTP TRH SSC5D AMMECR1 ALKBH5 PRDM10 ADAMTS6 FRYL RAD17 UBE2G1 SEC24B ELOVL6 RPS6KA3 SLC1A1
POFUT1 CLMP RPGRIP1L UBP1 TICAM2 TLN1 BRAF SLC41A2 BICRAL CREB3L2 MGAT5 PARN YEATS2 TMED7-TICAM2 PCDHGA12 ARHGEF6 LARP4B CHST11 KCTD1 FAM114A2 TFRC IGFBP3 LCOR LONRF1 AP1G1
GOLGA2 ICE1 MYO9B SOCS6 RNF122 SMAD7 CALU RPS6KA6 GOLGA1 F8 NXPH4 GPR75 TMEM260 CDC42BPB CARNMT1 MBTPS2 EPHB1 PRKAB2 BLTP3B AKAP11 MTF1 SLC7A1 PCDHGC5 PRR16 UBE3C
